Gene set: TG(22:4(7Z,10Z,13Z,16Z)/22:5(4Z,7Z,10Z,13Z,16Z)/20:4(8Z,11Z,14Z,17Z))
Species: Homo sapiens
Database: Harmonizome dataset HMDB Metabolites of Enzymes
Link: http://www.hmdb.ca/metabolites/HMDB54842
Set type: metabolite
Association: protein-metabolite associations by manual literature curation
Measurement: association by literature curation

Genes (34):
APOA1, APOA4, APOA5, APOB, APOC3, APOE, CD36, CEL, CES1, CETP, CPT1A, CPT1B, CPT2, DGAT1, DGAT2, LIPA, LIPC, LIPE, LIPF, LIPG, LPL, MGLL, MOGAT1, MOGAT2, MOGAT3,
MTTP, P4HB, PLB1, PNLIP, PNLIPRP1, PNLIPRP2, PNPLA3, PNPLA4, SLC27A1
